Organism: Homo sapiens
Source: Probes & Drugs

Targets (10):
- ALDH1A1 (aldehyde dehydrogenase 1 family member A1): biochemical pActivity 4.55
- ALOX15 (arachidonate 15-lipoxygenase): biochemical pActivity 4.4
- HSD17B10 (hydroxysteroid 17-beta dehydrogenase 10): biochemical pActivity 4.5
- IMPA1 (inositol monophosphatase 1): biochemical pActivity 5.0
- NCOA1 (nuclear receptor coactivator 1): biochemical pActivity 5.19
- NCOA2 (nuclear receptor coactivator 2): biochemical pActivity 5.03
- PPARG (peroxisome proliferator activated receptor gamma): biochemical pActivity 5.03
- RORC (RAR related orphan receptor C): biochemical pActivity 4.5
- TGR: biochemical pActivity 4.35
- TSHR (thyroid stimulating hormone receptor): biochemical pActivity 5.5

Compound: WAY-274030
